Organism: Caenorhabditis elegans
Source: WormEnrichr library GO Biological Process GeneRIF Predicted zscore
Set type: genes predicted for the term from their co-expression with genes already linked to it

Genes (200):
ida-1, T28D6.5, ceh-18, dgk-5, slo-2, ZC581.9, unc-103, lim-9, T28D6.4, unc-41, feh-1, ptl-1, ace-2, arcp-1, mca-3, aat-5, hlh-30, C03H5.6, egl-15, frm-3, pef-1, acy-1, F21D12.3, sem-4, nca-2,
egl-19, egl-2, unc-18, rab-3, unc-31, unc-58, pitp-1, clip-1, C29H12.6, ptp-3, mig-39, sipa-1, unc-80, rpy-1, lec-3, ZK265.7, saeg-1, plx-2, tax-6, B0198.3, madf-9, gap-1, unc-14, max-1, unc-53,
tom-1, unc-77, tub-2, lin-2, camt-1, pde-4, nep-26, H10E21.5, pat-12, pkc-1, nep-2, F32B5.7, gpb-1, lev-10, K05F1.6, hda-4, F54E4.3, dyc-1, kin-1, egl-8, F28E10.1, syd-1, pdfr-1, bam-2, egl-10,
unc-36, jph-1, ncx-4, unc-104, hif-1, dmsr-1, unc-64, lin-14, kin-29, unc-73, Y64G10A.7, gar-2, ptp-1, slo-1, unc-13, gpcp-1, nfki-1, jnk-1, cha-1, let-756, cpna-5, dop-5, atln-2, tmc-1, H11E01.3,
spv-1, tpa-1, cdh-1, mpz-1, DH11.5, cdka-1, qui-1, trk-1, mgl-2, dnbp-1, ccb-1, T13H5.1, ilcr-1, dmsr-8, C26D10.6, grk-2, deb-1, daf-5, unc-1, F54G2.1, rimb-1, nkb-1, jip-1, kcc-2, unc-49,
lgc-50, mef-2, cab-1, W05H12.1, Y54G2A.26, mec-1, pde-1, gpa-7, mfsd-6, inx-1, fmil-1, kcnl-1, plc-1, tag-180, cdk-14, klp-4, trp-2, xbx-5, T23F2.2, nhr-1, aex-3, dop-2, rgs-6, unc-43, nlp-14,
seb-3, kin-36, acy-3, ckr-2, nep-21, gfrl-1, dyn-1, marc-5, unc-79, atgp-1, nrx-1, rig-3, gbb-1, abts-3, bug-1, lgc-39, svh-5, cest-19, F28C1.3, nssp-70, zfh-2, unc-9, ncs-2, C34F6.10, dlk-1,
dgk-1, unc-7, ncx-2, mrp-1, exc-7, rig-6, rbf-1, cfi-1, nrsn-1, olrn-1, kin-2, unc-2, lfi-1, F10E7.9, unc-16, sma-9, gbb-2, frm-8, rhgf-1, K09E9.4, unc-82, nep-11, twk-2, T12A7.2, unc-10

Set: regulation of synapse organization (GO:0050807)
